Monocyte, Colon, Colon Cancer
Homo sapiens, CellMarker 2.0

Cell Ontology: CL:0000576
Papers: Single-cell transcriptomic profiling unravels the adenoma-initiation role of protein tyrosine kinases during colorectal tumorigenesis. Signal transduction and targeted therapy 2022 (PMID 35221332)
Tissue: Colon
Condition: Colon Cancer

Marker genes (1):
- CD14 (CD14 molecule): experiment (PMID 35221332)
